GO term: phosphatidylcholine lysophospholipase A1 activity
Species: Bos taurus
Database: Gene Ontology annotations
Description: Catalysis of the reaction: a 1-acyl-sn-glycero-3-phosphocholine + H2O = a fatty acid + H+ + sn-glycerol 3-phosphocholine.
Identifier: GO:0004622
Synonyms: phosphatidylcholine lysophospholipase A1-type activity
Parent terms: is a lysophospholipase A1 activity
Aspect: molecular function
Evidence codes: IBA biological aspect of ancestor; IEA electronic annotation; ISS sequence or structural similarity

Genes annotated directly (9):
- PNPLA7 (patatin like phospholipase domain containing 7): enables, IEA; IBA
- GDE1 (glycerophosphodiester phosphodiesterase 1): enables, ISS
- ENPP2 (ectonucleotide pyrophosphatase/phosphodiesterase 2): enables, ISS; IBA; IEA
- GDPD3 (glycerophosphodiester phosphodiesterase domain containing 3): enables, IBA
- ABHD4 (abhydrolase domain containing 4, N-acyl phospholipase B): enables, IBA
- LIPC (lipase C, hepatic type): enables, IEA; ISS
- G3MWX2: enables, IBA
- PLA2G4A (phospholipase A2 group IVA): enables, IEA; ISS
- LYPLA1 (lysophospholipase 1): enables, IBA; ISS

Genes annotated directly: enables, IEA (10):
- ASPG (asparaginase)
- PLA2G15 (phospholipase A2 group XV)
- PLA2G4B (phospholipase A2, group IVB (cytosolic))
- PLA2G4D (phospholipase A2 group IVD)
- PLA2G4E (phospholipase A2 group IVE)
- PLA2G4F (phospholipase A2 group IVF)
- PLA2G6 (phospholipase A2 group VI)
- PLB1 (phospholipase B1)
- PNPLA6 (patatin like phospholipase domain containing 6)
- PNPLA8 (patatin like phospholipase domain containing 8)
